Gene list: MP_ENHANCED_CENTRAL_NERVOUS_SYSTEM_REGENERATION
Species: Mus musculus
Database: MSigDB 2026.2.Mm, Mammalian Phenotype Ontology
Description: increase in the renewal, repair, and/or regrowth of central nervous system tissue following injury or disease
Exact source: MP:0030013

Members (6):
C3, Rtca, Rtn4r, Rtn4, Nos2, Ptprs
